antibacterial humoral response
Canis lupus familiaris, Gene Ontology annotations

An immune response against bacteria mediated through a body fluid. Examples of this process are the antibacterial humoral responses in Mus musculus and Drosophila melanogaster.

Identifier: GO:0019731
Parent terms: is a antimicrobial humoral response; is a defense response to bacterium
Child terms with annotated genes: induction of bacterial agglutination (1)
Aspect: biological process
Evidence codes: IBA biological aspect of ancestor; IEA electronic annotation

Genes annotated directly (1):
- WFDC2 (WAP four-disulfide core domain 2): involved in, IEA; IBA

Genes annotated directly: involved in, IBA (22):
A0A8I3N4P7, A0A8I3N9D9, A0A8I3NGE8, A0A8I3NRC4, A0A8I3NV88, A0A8I3NWA6, A0A8I3P2N6, A0A8I3P2V1, A0A8I3PJN5, A0A8I3PS44, A0A8I3PWM3, A0A8I3RYT8, A0A8I3S934, H2BC15, H2BC21, H2BC26, H2BC3, IGHM, P01874, WFDC10A, WFDC13, WFDC5

Genes annotated directly: involved in, IEA (12):
CTSG, LOC102151692, DAO, SLPI, PLA2G1B, EPX, JCHAIN, PXDN, BPIFA1, RNASE4, LOC477072, PXDNL

Genes annotated directly: involved in, IBA; IEA (5):
LOC119877882 LPO LTF PI3 WFDC3

Further genes annotated to more specific terms (1):
FGB
